Organism: Homo sapiens
Source: miEAA, miRPathDB GO Biological process mature

microRNAs (1):
hsa-miR-34a-5p

microRNA set: positive regulation of chronic inflammatory response to antigenic stimulus
